endosomal
Homo sapiens, Harmonizome dataset GeneRIF Biological Term Annotations

Set type: biological term
Association: gene-biological term associations from literature-supported statements describing functions of genes
Measurement: association by literature curation

Genes (242):
UBE4B, ITGB4, P2RY12, ENTR1, RAB36, CEP55, RUBCN, STX4, KCNH2, S100A1, S100A10, IGF2R, HSP90B1, LNPEP, DNAJC13, HSP90AB1, PRKCD, CXCR4, NSG1, CDH1, ITGB1, LGALS8, FGF1, VPS4A, LITAF,
HGS, GRIA2, MTM1, CHMP2B, ITGA5, L1CAM, STAM, APPL1, PLAU, VEGFA, CD1B, HSP90AA1, AAK1, STAB1, TARP, GRIA1, RAP1A, VCP, CD1D, TP53, NDRG1, ALDH16A1, BST2, PRKCE, CYBB,
LDLR, CLN3, GRK2, TSG101, GNA13, PERP, PI4KB, SLC48A1, DYSF, HIF1A, AP1AR, ANXA2, CASP8, SLC41A1, AQP2, TOM1, CAPN7, PI4K2A, RAB9A, CLDN7, SYNJ1, SYNRG, TLR7, PMEL, NEDD4,
TBCE, HCAR2, NCKIPSD, UBXN6, IL12A, STAMBP, RAB11A, VPS26A, CALY, ANXA8, RAB35, SGSM1, SNX18, BACE1, BACE2, CAV1, TLR4, FGFR4, SEL1L, LAMTOR1, RNF13, SNCA, STARD3, SLC11A2, NOD2,
AP2M1, NOTCH1, PCSK9, HAMP, SLC36A1, VPS28, SNX16, LRRK1, SLC9A6, ERBB2, PLAUR, ZFYVE28, MAGEA3, ATP7B, MAPK1, SLC9A9, CFTR, SNX27, AKT1, TLR8, ULBP2, AP5B1, PRKCA, CAMP, FGF2,
TRAF6, RAB5A, KPNB1, KIF13A, VPS35, CXCL8, NPC1, DNAH1, SLC40A1, CLCN5, AMBP, TLR3, TBK1, ARRB1, MTOR, PDCD6IP, SAG, SPG21, RIGI, PLSCR1, VPS37C, CHRM3, RAB22A, NOD1, IGF1,
ARF6, EGFR, TMEM9, KCNK1, VPS45, ACAP1, GOLM1, CHMP7, PTPN1, SLC31A1, IL1R1, ADRB2, MCOLN3, VIM, ATP6V0C, JUN, FASLG, CD44, LRP1, DENND1C, STAMBPL1, NCF1, RABAC1, RIN1, RHEB,
SH3KBP1, AP3D1, AP1S3, SNX1, NISCH, CD63, DMKN, TFRC, VPS4B, BCL10, ALS2, ARR3, USP8, ECE1, MET, CTSB, ITGA2, CYTIP, PROM1, PIK3R1, TLR9, VAMP7, VAMP3, GPR143, KPNA2,
NMNAT2, FAS, RAC1, PIK3C3, UVRAG, KIR2DL4, APP, VIPAS39, MAMDC4, CHMP3, MAPK14, RAB11FIP3, BECN1, USP7, APPL2, PICK1, LCK, ARRB2, RHOA, SCNN1A, STAM2, TICAM2, TRAK1, SLC9A5, SLC39A14,
VPS29, CLCN6, TSLP, TRD, VPS33B, BTRC, RAB11FIP2, APOE, TOLLIP, COMMD1, SLC2A2, PPIA, RAB7A, CTSL, SNX2, PRUNE2, SCYL2
